Organism: Homo sapiens
Source: ChEA3, literature ChIP-seq library (part 1 of 2)
Content: genes bound by the factor in one published ChIP-seq study

Putative targets (3823):
AACS, AAMP, AANAT, ABAT, ABCA1, ABCA4, ABCA5, ABCA7, ABCA8, ABCC11, ABCC2, ABCC3, ABCC4, ABCC5, ABCD1, ABCD3, ABCD4, ABCG1, ABHD14A, ABHD14B, ABHD15, ABHD2, ABHD6, ABI3BP, ABLIM1,
ABLIM3, ABR, ABTB2, ACACA, ACACB, ACER2, ACOT11, ACP7, ACSBG1, ACSL1, ACTR6, ACTRT3, ACVR1B, ACVRL1, ADAD2, ADAM12, ADAMTS15, ADAMTS16, ADAMTS3, ADAMTS8, ADAMTSL3, ADAMTSL4, ADAP1, ADAP2, ADARB1,
ADARB2, ADCK2, ADCK5, ADCY10, ADCY4, ADGRA3, ADGRF1, ADGRF3, ADGRF4, ADGRF5, ADGRG1, ADGRG3, ADGRG5, ADGRG6, ADGRV1, ADH1A, ADH7, ADM2, ADNP, ADORA2A, ADRA1B, ADRA2B, ADRM1, ADSS1, AFAP1,
AFF1, AFF3, AGAP11, AGAP3, AGAP9, AGBL1, AGBL4, AGBL5, AGER, AGO4, AGPAT2, AGPAT4, AGPAT4-IT1, AGRN, AGRP, AHCYL2, AHNAK2, AHRR, AHSG, AIF1, AIFM1, AIFM2, AIFM3, AIP, AJAP1,
AJUBA, AK2, AK4, AKAP12, AKNA, AKNAD1, AKR1A1, AKR1B1, AKR1B10, AKR1B15, AKR1C6P, AKR1E2, AKT1, AKTIP, ALDH1A2, ALDH4A1, ALDH7A1, ALG5, ALK, ALKBH4, ALLC, ALMS1, ALMS1P1, ALOX12, ALOX15B,
ALS2CL, AMBP, AMDHD2, AMMECR1L, AMOT, AMOTL1, AMPD3, ANAPC4, ANAPC7, ANGPT4, ANKEF1, ANKFY1, ANKLE2, ANKMY1, ANKMY2, ANKRD13B, ANKRD13D, ANKRD22, ANKRD33B, ANKRD34A, ANKRD35, ANKRD39, ANKRD46, ANKS1A, ANLN,
ANO4, ANO9, ANP32A, ANPEP, ANTXR1, ANXA1, ANXA11, ANXA13, ANXA2, ANXA3, ANXA8, ANXA8L1, AP1B1, AP1M2, AP2A1, AP2B1, AP2S1, AP3D1, AP3M2, AP3S2, AP4E1, APBA2, APC2, APCDD1L, APLN,
APOBEC2, APRT, AQP10, AQP3, AQP7, ARAP1, ARAP3, AREL1, ARFGEF3, ARG2, ARHGAP1, ARHGAP10, ARHGAP11A, ARHGAP25, ARHGAP32, ARHGAP35, ARHGAP5, ARHGDIB, ARHGDIG, ARHGEF10L, ARHGEF16, ARHGEF17, ARHGEF18, ARHGEF35, ARHGEF37,
ARHGEF4, ARHGEF5, ARHGEF7, ARID1B, ARID5A, ARID5B, ARK2C, ARL4D, ARMC10, ARMC5, ARMC6, ARMC7, ARMC8, ARMC9, ARNT, ARPC5L, ARSI, ARTN, ARV1, ASAP2, ASB1, ASB13, ASB18, ASB2, ASB6,
ASCC2, ASCL2, ASGR2, ASH2L, ASIC1, ASPRV1, ASS1, ASTL, ASXL2, ATE1, ATF7, ATG10, ATG13, ATG2A, ATG2B, ATG4D, ATG7, ATL2, ATM, ATP10D, ATP11B, ATP1A1, ATP1A1-AS1, ATP1A2, ATP1B1,
ATP1B3, ATP5F1D, ATP5MC1, ATP5MC2, ATP5ME, ATP5MF, ATP5MG, ATP5MGL, ATP6V0A1, ATP6V0C, ATP6V0D1, ATP6V1C2, ATP6V1E1, ATP6V1H, ATP8A2, ATP8B2, ATP8B3, ATPAF1, ATRN, ATRNL1, ATRX, ATXN10, ATXN3L, ATXN7, ATXN7L1,
AURKA, AVP, AVPI1, AXIN1, AZIN2, B4GALNT4, B4GALT4, B4GALT7, B9D2, BAALC, BACH2, BAD, BAG3, BAG5, BAG6, BAHD1, BAIAP2, BAIAP2L2, BANF1, BAP1, BARX2, BASP1-AS1, BBOX1, BBS10, BBX,
BCAP31, BCAR1, BCAR3, BCCIP, BCHE, BCL11A, BCL2L11, BCL2L13, BCL3, BCL7A, BCL9L, BCOR, BCYRN1, BDH1, BDKRB1, BDKRB2, BDNF, BDNF-AS, BEGAIN, BEND5, BEST2, BEST3, BGLAP, BICD2, BICDL1,
BICRAL, BIK, BIN1, BIN3, BIN3-IT1, BIRC3, BLCAP, BLID, BLNK, BLOC1S3, BLTP3A, BMP6, BNC1, BNIPL, BOC, BPESC1, BPGM, BPI, BRCA1, BRD4, BRD9, BRINP2, BRMS1L, BRPF3, BRSK1,
BRWD1, BRWD1-AS2, BTBD10, BTBD2, BTN2A1, BTN2A3P, BTN3A1, BTN3A3, BTRC, BUB1B, BUD31, BZW2, C1QBP, C2CD2, C4A, C4B, CA1, CA12, CA5A, CA7, CABLES2, CABP2, CABP7, CACHD1, CACNA1D,
CACNA1F, CACNA1G, CACNA1I, CACNA2D2, CACNA2D3, CACNB4, CACNG5, CADM1, CADM4, CADPS2, CAGE1, CALB2, CALCOCO1, CALML3, CALML6, CAMK1D, CAMKK1, CAMP, CAMSAP1, CAMTA1, CANT1, CAPN1, CAPN11, CAPN14, CAPN7,
CAPN8, CAPNS2, CAPRIN1, CAPS, CAPZB, CARD10, CARF, CARM1, CASKIN1, CASKIN2, CASP2, CASP3, CASQ1, CASTOR1, CASTOR2, CASTOR3P, CASZ1, CATSPER1, CATSPER2, CATSPERD, CATSPERT, CAV1, CAV2, CBFA2T3, CBL,
CBLC, CBR1, CBX1, CBX5, CBY1, CBY3, CC2D1B, CCAR2, CCDC102A, CCDC106, CCDC12, CCDC134, CCDC14, CCDC144CP, CCDC146, CCDC157, CCDC17, CCDC18, CCDC28A, CCDC28B, CCDC34, CCDC54, CCDC6, CCDC62, CCDC63,
CCDC73, CCDC74A, CCDC81, CCDC85C, CCDC88B, CCDC88C, CCDC90B, CCL11, CCL14, CCL15, CCL16, CCL27, CCL8, CCNDBP1, CCNF, CCNH, CCNL2, CCNQP1, CCPG1, CCR10, CCR5, CCRL2, CCT6A, CCT7, CD177,
CD276, CD38, CD40, CD44, CD46, CD52, CD58, CD68, CD74, CD79B, CD82, CD84, CD9, CD93, CD99, CD99L2, CD99P1, CDC42, CDC42EP1, CDC42EP4, CDC42SE1, CDCA7, CDCP2, CDH1, CDH15,
CDH18, CDH20, CDH22, CDH3, CDH4, CDHR1, CDHR2, CDHR3, CDK17, CDK18, CDK2AP2, CDK5RAP1, CDKN2D, CDON, CDRT15L2, CDS1, CDT1, CEACAM20, CEACAM22P, CEBPA, CEBPE, CEBPG, CEL, CELA3A, CELF3,
CELP, CELSR2, CEMIP, CEMIP2, CEMP1, CENATAC, CENPA, CENPB, CENPT, CEP120, CEP152, CEP44, CEP85, CERS3, CERS4, CES3, CFAP184, CFAP251, CFAP263, CFAP74, CFAP92, CFD, CFLAR, CGB5, CGB7,
CGB8, CHADL, CHAF1A, CHAF1B, CHAT, CHCHD5, CHCHD6, CHD3, CHD6, CHGA, CHMP1A, CHP1, CHP2, CHRM5, CHRNA2, CHRNB1, CHRNE, CHST11, CHST14, CHST15, CHST3, CHST5, CHSY1, CHTF8, CHURC1,
CIB1, CIB2, CIDEA, CIDEB, CIMAP1C, CIRBP, CISH, CIT, CKAP2, CKB, CKLF, CKMT1A, CKMT1B, CKMT2, CLCA2, CLCA3P, CLCN1, CLCN7, CLDN10, CLDN11, CLDN15, CLDN16, CLDN23, CLEC10A, CLEC2B,
CLEC4GP1, CLEC4M, CLIP2, CLPB, CLPTM1L, CLSTN1, CLTB, CLXN, CLYBL, CMKLR2, CMTM1, CMTM5, CMTM6, CMTM8, CNGB1, CNN2, CNN3, CNOT12, CNOT4, CNOT6, CNTLN, CNTNAP1, COASY, COG1, COG6,
COIL, COL16A1, COL18A1, COL18A1-AS1, COL19A1, COL21A1, COL26A1, COL4A2, COL5A1, COL5A3, COL7A1, COL9A2, COLEC11, COLGALT1, COLGALT2, COMMD5, COMMD7, COMMD9, COMP, COPE, COPS7A, COPS7B, COPZ2, COQ8B, CORO1C,
CORO2A, CORO2B, CORO6, COX19, COX6A2, COX7A2L, COX8A, COXFA4L2, CPA6, CPAMD8, CPLX2, CPN2, CPNE5, CPNE7, CPNE8, CPNE9, CPO, CPQ, CPSF1, CPSF4, CPSF4L, CPT1A, CPT2, CPXM2, CRADD,
CRAT, CRB2, CRCP, CRCT1, CREB1, CREB3L1, CREB3L2, CREB5, CRIP1, CRIP2, CRIP3, CRISPLD2, CRKL, CRTC1, CRY1, CRYBB1, CRYBG1, CRYBG2, CRYL1, CSDC2, CSF1, CSF3, CSGALNACT2, CSH1, CSHL1,
CSK, CSNK1E, CSNK1G1, CSRP2, CSRP3, CST6, CSTA, CT62, CTAGE4, CTBP1, CTCF, CTDSP1, CTDSPL, CTIF, CTNNA1, CTNNA2, CTNNAL1, CTNNBIP1, CTNND1, CTRL, CTSH, CTSK, CTXN1, CUL1, CUL2,
CUL9, CUTC, CXCL2, CXCR2, CXCR5, CYB561, CYB561A3, CYB5B, CYB5D1, CYB5R1, CYB5R3, CYB5R5, CYCSP52, CYMP, CYP21A2, CYP24A1, CYP2D7, CYP2W1, CYP3A5, CYRIB, CYTH4, CYTOR, D2HGDH, DAAM1, DAB2IP,
DAD1, DAGLB, DAP, DAP3, DAPK2, DAPP1, DAW1, DAZAP1, DBI, DBIL5P, DCAF8, DCLK2, DCP2, DCUN1D1, DCXR, DDHD1, DDHD2, DDI2, DDR1, DDX1, DDX31, DDX49, DDX51, DDX52, DDX59,
DEDD, DEDD2, DEF6, DEGS1, DEGS2, DELE1, DENND11, DENND2A, DENND2B, DENND3, DEPDC1B, DESI1, DFFA, DFFB, DGCR11, DGCR2, DGCR6L, DGKA, DGKD, DGKI, DGKQ, DHRS12, DHRS13, DHRS9, DHRSX,
DHX16, DHX32, DHX33, DHX58, DHX8, DIDO1, DIP2A, DIP2B, DIP2C, DIPK1A, DIPK1B, DIRC3, DIS3, DISC1, DISP2, DIXDC1, DKKL1, DLD, DLEU2L, DLGAP1, DLGAP1-AS1, DLGAP4, DLX1, DLX2, DLX3,
DLX4, DMBX1, DMD, DMPK, DMRTB1, DMTF1, DMTN, DNAAF1, DNAAF19, DNAAF4, DNAH1, DNAH2, DNAH3, DNAH7, DNAH9, DNAI7, DNAJB1, DNAJB12, DNAJB4, DNAJC18, DNAJC7, DNAJC8, DNAL4, DNASE1L3, DNM1L,
DNM1P35, DNMT1, DNMT3A, DNMT3B, DNTT, DOCK1, DOCK10, DOCK3, DOCK6, DOCK8, DOK7, DOLPP1, DOP1B, DOT1L, DPEP1, DPF1, DPF2, DPH5, DPM3, DPP9, DPRXP4, DPY30, DRC10, DRC2, DRC8,
DRGX, DROSHA, DSC1, DSC2, DSC3, DSCAM, DSG1, DSG2, DSP, DSTN, DTHD1, DTNA, DTNB, DTX2, DTX4, DUOX1, DUOX2, DUOXA1, DUOXA2, DUS1L, DUS3L, DUSP13B, DUSP14, DUSP16, DUSP29,
DUSP3, DUSP4, DYNLL2, DYNLRB1, DYNLRB2, DYNLT2B, DYSF, E2F3, E2F8, EARS2, EBAG9, ECHDC3, ECI2, ECSCR, ECT2L, EDAR, EDARADD, EDC4, EDEM2, EDIL3, EDNRA, EDNRB, EEF1G, EEFSEC, EEIG1,
EFCAB6, EFCAB7, EFCAB9, EFCC1, EFHC2, EFHD2, EFNA1, EFNB1, EFNB2, EFS, EFTUD2, EGFR, EGR1, EHBP1L1, EHD2, EHD3, EHD4, EHMT1, EID2, EID2B, EIF1AD, EIF2B2, EIF2B4, EIF2S1, EIF3D,
EIF3G, EIF3M, EIF4A1, EIF4E3, ELANE, ELF3, ELF4, ELK4, ELMO1, ELMO2, ELOVL6, ELP3, EMB, EMD, EMG1, EMILIN1, EMILIN3, EML5, EMP2, ENAH, ENOX1, ENSA, ENTPD7, ENTPD8, ENTREP1,
EP400, EPAS1, EPB41, EPB41L1, EPB41L3, EPB41L4B, EPB41L5, EPB42, EPHA1, EPHA3, EPHA6, EPHX2, EPM2AIP1, EPN3, EPPK1, EPS15L1, ERAL1, ERAP1, ERBB3, ERC2, ERG, ERGIC1, ERICH1, ERICH6, ERO1B,
ERP27, ERRFI1, ESPNL, ESRP2, ESRRA, ESRRB, ESRRG, ESS2, ESYT1, ETF1, ETNK1, ETNK2, ETS1, ETV3, ETV4, ETV7, EVL, EVX2, EXD1, EXD3, EXOC1, EXOC3L2, EXOC4, EXOG, EXOSC1,
EXOSC7, EXOSC8, EXPH5, EZH2, EZR, F11R, F12, F3, FAABTP, FABP3, FABP4, FABP5, FABP7, FADS3, FAF2, FAH, FAIM, FAM106A, FAM110A, FAM111A, FAM120B, FAM151A, FAM153B, FAM168A, FAM171A2,
FAM178B, FAM181A, FAM184A, FAM184B, FAM185A, FAM20A, FAM234B, FAM25BP, FAM25C, FAM25G, FAM27C, FAM53A, FAM53B, FAM81A, FAM86C1P, FAM89A, FAM89B, FAM99A, FAN1, FANCE, FANCI, FARP1, FASTKD4, FAT2, FAU,
FBLIM1, FBLN1, FBN2, FBP1, FBP2, FBRSL1, FBXL16, FBXL20, FBXL6, FBXO17, FBXO25, FBXO27, FBXO32, FBXO41, FBXO42, FBXO46, FBXW2, FCF1, FCGR2A, FCGR2B, FCHSD1, FCMR, FCRLA, FDPSP2, FER1L5,
FERMT1, FETUB, FEZ1, FGD6, FGF11, FGF14, FGF17, FGF21, FGF22, FGF7P6, FGF9, FGFBP1, FGFR3, FHAD1, FHIP1A, FHIP2B, FILIP1L, FIS1, FJX1, FKBP10, FKBP14, FKBP1B, FKBP9, FKBP9P1, FKRP,
FLG2, FLI1, FLII, FLNA, FLNB, FLOT1, FLOT2, FLRT1, FLRT2, FLVCR1, FLVCR1-DT, FLVCR2, FLYWCH1, FLYWCH2, FMN1, FMNL2, FMNL3, FMO1, FMO5, FNDC3A, FNDC3B, FNDC8, FOLR1, FOLR3, FOXA3,
FOXD3, FOXH1, FOXI2, FOXJ1, FOXJ3, FOXK1, FOXN1, FOXO1, FOXO3, FOXP2, FOXP4, FOXQ1, FOXR1, FOXRED2, FPR1, FRAS1, FREM2, FRMD1, FRMD4B, FRMPD1, FSTL3, FSTL5, FTH1P3, FTO, FTSJ1,
FUS, FUT1, FUT5, FXN, FXR2, FXYD2, FXYD5, FXYD6, FZD10-AS1, FZD6, G0S2, GAB2, GABBR2, GABPB1, GABPB1-IT1, GABPB2, GABRR3, GAK, GAL3ST3, GALNS, GALNT10, GALNT14, GALNT18, GALNT3, GALT,
GAMT, GARIN4, GAS2L2, GATA4, GATAD1, GATAD2A, GATB, GBGT1, GBX1, GBX2, GCN1, GDA, GDPD5, GEMIN4, GET3, GFAP, GFI1B, GFOD1, GFOD3P, GGA1, GGA2, GGACT, GGT1, GH1, GHRHR,
GINS2, GIT1, GJB4, GJB5, GJD3, GKN2, GLI2, GLI4, GLIS1, GLIS2, GLIS3, GLOD4, GLRA3, GLRX3, GLT8D1, GLTP, GLYCTK, GMCL2, GMPR, GNAI2, GNAO1, GNAQ, GNAT1, GNB1, GNB1L,
GNL1, GNL3, GNPDA2, GNS, GOLGA1, GOLGA4, GOLIM4, GOLPH3L, GON4L, GP1BA, GPATCH3, GPBP1L1, GPC5, GPD1L, GPD2, GPER1, GPHRB, GPN2, GPNMB, GPR132, GPR137, GPR143, GPR146, GPR153, GPR161,
GPR25, GPR62, GPR68, GPS1, GPX2, GPX3, GPX8, GRAMD2A, GRAMD2B, GRAMD4, GRAP, GRAP2, GRB10, GRB2, GRHL1, GRHL2, GRHL3, GRID1, GRIN3B, GRINA, GRK2, GRK3, GRK6, GRK7, GRM8,
GRN, GRP, GRTP1, GSAP, GSC2, GSDMC, GSG1, GSK3A, GSPT1, GSTA1, GSTA5, GSTP1, GSTZ1, GTF2F2, GTF2H2, GTF2H2C, GTF2H2C_2, GTF2H4, GTF2I, GTF2IP1, GTF2IRD1, GTF3C1, GTF3C2, GTF3C5, GTPBP1,
GUCA1A, GUCA1B, GUCA2A, GUCA2B, GUCY1B2, GUCY2D, GUF1, H1-10, H1-9P, H2BC10, H2BC9, H3C7, H3C8, H4C8, HACD2, HADHB, HAS1, HAS3, HAUS4, HBE1, HBS1L, HCAR1, HCAR2, HCAR3, HCG22,
HCG26, HCLS1, HCN2, HCP5, HCRTR1, HDAC5, HDLBP, HEATR6, HEG1, HELZ2, HEMK1, HEMK2, HERC3, HERPUD1, HES3, HHIP, HIC2, HIGD2A, HINT2, HIP1R, HIPK2, HIVEP1, HIVEP2, HJURP, HK1,
HK2, HLF, HM13, HMGCS2, HMOX2, HNF1B, HNF4A, HNRNPA1, HNRNPA1L2, HNRNPAB, HNRNPM, HNRNPR, HOGA1, HOMER2, HOMER3, HOOK2, HOTAIR, HOXC12, HOXC13, HOXC4, HOXC5, HOXC6, HOXD10, HOXD11, HOXD12,
HOXD13, HOXD8, HOXD9, HP1BP3, HPCAL1, HPS1, HRAS, HRH1, HRH3, HRNR, HS1BP3, HS3ST1, HS6ST1, HS6ST3, HSBP1L1, HSD11B1L, HSD17B1, HSD17B12, HSD17B2, HSF5, HSPA12B, HSPA4L, HSPB1, HSPB9, HSPBAP1,
HTR1D, HTR7, HTRA1, HTRA3, HULC, HUS1B, ICE2, ICMT, ID1, IDH3A, IDH3G, IDI1, IER3, IFFO2, IFI16, IFI27L2, IFI30, IFIT2, IFIT3, IFNAR2, IFNG, IFNGR2, IFT140, IFT54, IGF1,
IGF2R, IGFBP2, IGSF3, IGSF8, IGSF9, IKBKB, IKBKE, IKZF1, IL11RA, IL12B, IL12RB2, IL13RA2, IL16, IL18BP, IL1A, IL1RN, IL20RA, IL20RB, IL25, IL2RB, IL3, IL31RA, IL34, IL36B, IL36RN,
IL38, IL4R, IL6R, IMMP2L, ING5, INHBA, INPP1, INPP4B, INPP5A, INPP5D, INPP5J, INS, INS-IGF2, INSC, INTS9, INTU, IP6K3, IPO13, IPPK, IQCN, IQSEC1, IRAK2, IRF1, IRF2BP1, IRF5,
IRF6, IRGQ, IRX2, IRX4, ISCU, ISG15, ISOC2, ITCH, ITGA11, ITGA2B, ITGA3, ITGA5, ITGA9, ITGAE, ITGAL, ITGB2, ITGB3BP, ITGB4, ITGB5, ITGB6, ITGB7, ITLN2, ITPK1, ITPK1-AS1, ITPKB,
ITPKC, ITPR2, ITPR3, ITPRIP, ITPRIPL2, ITSN2, IZUMO1, IZUMO4, JADE2, JAG2, JMJD7, JMJD7-PLA2G4B, JMJD8, JUND, JUP, KANK1, KANK2, KASH5, KAT2A, KATNA1, KATNB1, KCNA7, KCNB1, KCNC1, KCNG1,
KCNG2, KCNG4, KCNH2, KCNH3, KCNIP2, KCNIP3, KCNJ1, KCNJ10, KCNJ15, KCNJ5, KCNJ6, KCNJ9, KCNK10, KCNK12, KCNK15, KCNK4, KCNK6, KCNK7, KCNQ1, KCNS1, KCTD10, KCTD12, KCTD15, KCTD20, KDM2A,
KDM2B, KDM3A, KDM4A, KDM4B, KDM4E, KDM6B, KDM8, KEAP1, KHDC1, KHK, KIAA0232, KIAA0753, KIAA1328, KIAA1586, KIAA1614, KIAA1958, KIF12, KIF13A, KIF16B, KIF17, KIF18B, KIF1C, KIF23, KIF24, KIF25,
KIF26B, KIF5B, KIFC3, KIRREL1, KIZ, KLC1, KLC4, KLF11, KLF3, KLF6, KLF8, KLHDC4, KLHDC8A, KLHL2, KLHL21, KLHL23, KLHL30, KLHL31, KLHL36, KLHL6, KLK5, KLK6, KLRG2, KMT2E, KNCN,
KPNA6, KRABD3, KRCC1, KREMEN1, KREMEN2, KRI1, KRT1, KRT13, KRT14, KRT15, KRT16P2, KRT16P3, KRT19, KRT2, KRT25, KRT31, KRT33A, KRT33B, KRT34, KRT5, KRT7, KRT71, KRT77, KRT8, KRT9,
KRTAP17-1, KRTAP5-5, KSR1, KTN1, KYAT1, L3MBTL2, L3MBTL3, LAD1, LAMA4, LAMA5, LAMB1, LAMB3, LAMB4, LAMC1, LAMC2, LAMP1, LANCL3, LAPTM4B, LARGE2, LBH, LBP, LBR, LCE1A, LCE1B, LCE2A,
LCE4A, LCE5A, LCOR, LCTL, LDAF1, LDB1, LDLR, LDLRAD3, LDLRAP1, LEF1, LEFTY2, LEKR1, LEMD2, LETM1, LFNG, LGALS2, LGALS3BP, LGALS9B, LGALS9C, LGR4, LHFPL6, LHPP, LHX2, LHX3, LIMD1,
LIME1, LIMS1, LIMS3, LIN9, LINC-PINT, LINC00111, LINC00112, LINC00160, LINC00163, LINC00173, LINC00174, LINC00265, LINC00339, LINC00548, LIPG, LLGL1, LLGL2, LMAN1L, LMAN2L, LMBRD2, LMF2, LMO2, LMO7, LMOD2, LMTK2,
LNX1, LNX2, LONP1, LOXL1, LPAR1, LPAR3, LPCAT2, LPIN1, LPP, LRBA, LRCH1, LRCH3, LRFN5, LRG1, LRIG1, LRIT3, LRP10, LRP11, LRP1B, LRP4, LRP5, LRPAP1, LRRC10B, LRRC15, LRRC34,
LRRC36, LRRC37BP1, LRRC45, LRRC52, LRRC56, LRRC58, LRRC8A, LRRC8C, LRRC8E, LRRFIP1, LRRK1, LRRN2, LRTOMT, LRWD1, LSAMP, LSM1, LSM14B, LSM4, LSM6, LTB4R, LTB4R2, LTBP2, LUC7L2, LUZP1, LY6D,
LY6E, LY6E-DT, LY86-AS1, LYN, LYNX1, LYPD3, LYPD6B, LYSMD4, LZTS1, LZTS2, MACC1, MACROD1, MACROH2A1, MAEA, MAFK, MAGI1, MAGIX, MALT1, MAMDC2, MAML2, MAML3, MAN2C1, MANBAL, MAP1LC3A, MAP1LC3B2,
MAP2K1, MAP2K3, MAP2K7, MAP3K11, MAP3K12, MAP3K4, MAP3K6, MAP4K3, MAP6, MAP7D1, MAP7D2, MAPK1, MAPK15, MAPK8IP1, MAPKAP1, MAPKAPK3, MAPT, MARK1, MARK3, MARK4, MARVELD1, MAS1, MASP1, MASP2, MAT1A,
MAT2B, MATN2, MBD2, MBIP, MBLAC2, MBNL2, MCAT, MCF2L, MCF2L2, MCM5, MCOLN2, MCRIP1, MCRS1, MCU, MDC1, MDFI, MDS2, ME1, ME3, MEAK7, MED15, MED16, MED22, MED24, MED27,
MED31, MEF2A, MEF2D, MEGF6, MEIS1, MEIS2, MEMO1, MEOX1, MESD, MET, METAP1D, METTL13, METTL16, METTL3, MFAP5, MFN2, MFSD6, MGAT1, MGAT4C, MGAT5, MIAT, MICA, MICAL1, MICAL3, MICB,
MIDN, MIEF2, MIF, MIGA2, MINDY2, MINDY3, MIOX, MIPOL1, MIR100, MIR1182, MIR1206, MIR122, MIR1225, MIR1228, MIR1231, MIR1238, MIR1244-1, MIR1244-2, MIR1244-3, MIR1253, MIR1286, MIR1287, MIR1293, MIR1322, MIR138-2,
MIR141, MIR143, MIR144, MIR145, MIR152, MIR181A1, MIR181B1, MIR187, MIR1910, MIR192, MIR193A, MIR194-2, MIR195, MIR1976, MIR199A2, MIR200A, MIR200B, MIR200C, MIR208A, MIR2117, MIR214, MIR23B, MIR24-1, MIR26A1, MIR26B,
MIR27B, MIR29B2, MIR29C, MIR3074, MIR3120, MIR3126, MIR3138, MIR3150A, MIR3165, MIR3178, MIR3188, MIR3193, MIR3199-1, MIR3199-2, MIR320A, MIR320B1, MIR320E, MIR339, MIR345, MIR4257, MIR4262, MIR4279, MIR4287, MIR429, MIR4290

Experiment (factor, PMID, method, cell type, species): TP63 22573176 CHIPSEQ HFKS HUMAN
